# Consumptive Coagulopathy

Organism: Homo sapiens
Source: DisGeNET, all sources
Class: Disease or Syndrome

Score below 0.1, mostly text-mined (9):
- F3 (coagulation factor III, tissue factor)
- ANXA5 (annexin A5)
- COX8A (cytochrome c oxidase subunit 8A)
- CRP (C-reactive protein)
- F2 (coagulation factor II, thrombin)
- F10 (coagulation factor X)
- PROC (protein C, inactivator of coagulation factors Va and VIIIa)
- IL4I1 (interleukin 4 induced 1)
- BTBD8 (BTB domain containing 8)

UMLS: C4321305
